# mitochondrial complex III deficiency nuclear type 4

Organism: Saccharomyces cerevisiae S288C
Source: Alliance of Genome Resources disease annotations
Evidence codes: IEA electronic annotation

A mitochondrial complex III deficiency that has material basis in homozygous mutation in the UQCRQ gene on chromosome 5q31.

Associated genes (1):
- QCR8 (ubiquinol--cytochrome-c reductase subunit 8): implicated via orthology, IEA based on UQCRQ (Hsa)

Identifier: DOID:0080113
Synonyms: MC3DN4; UQCRQ-RELATED CONDITION
Parent terms: is a mitochondrial complex III deficiency
